# THO complex part of transcription export complex

Organism: Homo sapiens
Source: Gene Ontology annotations
Aspect: cellular component
Evidence codes: IBA biological aspect of ancestor; IDA direct assay; IEA electronic annotation

The THO complex when it is part of the TREX (TRanscription EXport) complex that is involved in coupling transcription to export of mRNAs to the cytoplasm. In S. cerevisiae, it is composed of four subunits: Hpr1, Tho2, Thp1, and Mft1, while the human complex is composed of 7 subunits.

Genes annotated directly (6):
- THOC2 (THO complex subunit 2): part of, IDA PMID:15998806; IBA
- THOC1 (THO complex subunit 1): part of, IDA PMID:15998806; IBA
- THOC5 (THO complex subunit 5): part of, IDA PMID:15998806; IBA
- THOC3 (THO complex subunit 3): part of, IDA PMID:23222130; IBA
- THOC6 (THO complex subunit 6): part of, IDA PMID:15998806
- THOC7 (THO complex subunit 7): part of, IDA PMID:15998806; IEA; IBA

Identifier: GO:0000445
Synonyms: THO complex part of TREX complex
Parent terms: is a THO complex; part of transcription export complex
